Organism: Caenorhabditis elegans
Source: WormEnrichr library GO Biological Process GeneRIF Predicted zscore
Set type: genes predicted for the term from their co-expression with genes already linked to it

Genes (200):
gap-2, T26C12.3, cdc-14, egl-27, citk-1, clec-78, T09B4.5, miz-1, ceh-20, K01A2.3, vab-1, F53B3.5, madd-2, sam-10, F59B2.8, unc-84, F48F7.6, crb-1, F33E2.5, ced-11, C05E11.3, atf-6, src-1, C05D9.7, ifa-3,
W04A8.4, C08F1.11, snx-27, lsy-12, tsp-17, cam-1, F31A3.5, pha-4, unc-40, pxd-1, pqn-65, F12F6.1, rig-1, sor-1, dex-1, nhr-20, sdc-3, osg-1, W03G11.4, igcm-3, hmg-1.2, pat-3, ttyh-1, lrch-1, hpk-1,
F08G2.7, jmjd-3.1, lron-11, rga-2, gei-8, B0228.6, tag-275, aat-3, dip-2, sop-2, plx-2, sax-3, gogo-1, ZK484.3, pkn-1, syd-2, wts-1, rbr-2, gid-1, tam-1, dgn-1, cfz-2, dyf-7, EEED8.15, bed-2,
F14B4.1, R03H10.2, hosl-1, mbk-2, alg-2, set-16, fbxc-40, cnt-2, swsn-7, K09F5.6, coh-1, noca-1, grdn-1, F20C5.6, dpy-21, F13E9.11, C06B8.7, sto-1, spat-3, nsy-1, T04F8.9, cdh-3, cst-1, hst-3.2, unc-5,
efn-4, K10C3.4, ptp-3, C52B9.8, chd-3, ebax-1, lgl-1, sdn-1, dpy-27, tsp-21, skr-21, arrd-4, kin-32, ceh-6, zfp-1, mab-20, nlr-1, ncam-1, ptr-25, gei-4, mig-10, set-19, F47G4.4, syg-2, baz-2,
ztf-6, ceh-36, nab-1, C16H3.3, daf-1, eya-1, tol-1, C44H9.7, ddr-2, igcm-4, tbx-2, epg-7, toca-1, ldb-1, scpl-3, F52G3.1, bet-2, kal-1, swsn-4, myrf-2, sma-1, cbp-1, pis-1, wnk-1, vav-1,
pqn-15, K02E7.5, sup-37, atf-2, sup-26, faxc-1, spc-1, vab-15, gex-2, cdc-25.2, mec-8, magi-1, afd-1, egl-46, dlg-1, cls-3, hbl-1, csk-1, chd-7, jmjd-2, mbk-1, vab-3, lin-17, let-526, pbrm-1,
F46H5.4, mel-11, hmp-1, syd-9, git-1, rig-4, peli-1, mig-38, flcn-1, ZK512.1, inx-3, dpy-22, ncx-3, sur-2, hmr-1, Y75B8A.6, daf-19, din-1, let-418, rabr-1, ten-1, set-20, cdh-4, ceh-58, zag-1

Set: regulation of vulval development (GO:0040028)
